Organism: Canis lupus familiaris
Source: Gene Ontology annotations
Aspect: biological process
Evidence codes: IEA electronic annotation

Genes annotated directly (1):
- NR1H4 (nuclear receptor subfamily 1 group H member 4): involved in, IEA

GO term: positive regulation of phosphatidic acid biosynthetic process
Any process that activates or increases the frequency, rate or extent of phosphatidic acid biosynthetic process.
Identifier: GO:1905695
Synonyms: positive regulation of phosphatidic acid anabolism; positive regulation of phosphatidic acid biosynthesis; positive regulation of phosphatidic acid formation; positive regulation of phosphatidic acid synthesis; up regulation of phosphatidic acid anabolism; up regulation of phosphatidic acid biosynthesis
Parent terms: is a positive regulation of phospholipid biosynthetic process; is a regulation of phosphatidic acid biosynthetic process
Regulates: positively regulates phosphatidic acid biosynthetic process
